Rhodopseudomonas palustris BisA53: curated Gene Ontology annotations
Source: UniProt-GOA
Evidence codes: ISS sequence or structural similarity

glycerol kinase activity (molecular function, GO:0004370)
- glpK (Glycerol kinase): enables, ISS

glycerol metabolic process (biological process, GO:0006071)
- glpK: involved in, ISS
